Disease: pituitary adenoma 1
Species: Homo sapiens
Database: Rat Genome Database disease ontology annotations
Description: A pituitary adenoma characterized by different types of familial or sporadic pituitary adenomas that has material basis in heterozygous mutation in AIP on chromosome 11q13.2.
Identifier: DOID:0112009
Synonyms: AIP-RELATED DISORDERS; PITA1; pituitary adenoma 1, multiple types
Parent terms: is a pituitary adenoma
Evidence codes: IAGP association of genotype and phenotype

Genes annotated directly (1):
- AIP (AHR interacting HSP90 co-chaperone): IAGP from OMIM; IAGP from ClinVar PMID:16199547; IAGP from ClinVar PMID:16728643; 7 more
